protein targeting
Pseudomonas aeruginosa PAO1, Gene Ontology annotations

The process of targeting specific proteins to particular regions of the cell, typically membrane-bounded subcellular organelles. Usually requires an organelle specific protein sequence motif.

Identifier: GO:0006605
Parent terms: is a establishment of protein localization
Child terms with annotated genes: protein targeting to membrane (4); protein targeting to ER (4)
Aspect: biological process
Evidence codes: IBA biological aspect of ancestor; IEA electronic annotation

Genes annotated directly (2):
- flhF (flagellar biosynthesis regulator FlhF): involved in, IBA
- ftsY (signal recognition particle receptor FtsY): involved in, IBA

Genes annotated directly: involved in, IEA (7):
fliR, pscT, secA, secD, secE, secF, secY

Further genes annotated to more specific terms (1):
ffh
